Transcription factor: MYF5 (myogenic factor 5)
Organism: Homo sapiens
Source: TFLink, small- and large-scale evidence (part 1 of 2)

Targets (3729):
AAMP, AAR2, AARS2, AARSD1, AASDH, ABCA7, ABCB7, ABCC5, ABCD4, ABCE1, ABHD10, ABHD12, ABHD16A, ABHD17B, ABHD2, ABHD5, ABHD8, ABL2, ABLIM1, ABR, ABRAXAS1, ACAA1, ACACA, ACAD10, ACAD11,
ACAD8, ACADM, ACADVL, ACAP3, ACAT2, ACIN1, ACLY, ACOT6, ACSF2, ACSL3, ACSS2, ACTA1, ACTL6A, ACTN2, ACTN4, ACTR10, ACTR1B, ACTR3, ACTR6, ACVR1, ACYP2, ADAM9, ADAMTS1, ADAMTS10, ADAMTS17,
ADAMTS2, ADAMTS5, ADAMTS6, ADAP2, ADAT2, ADCK5, ADCY6, ADCY9, ADGRA2, ADGRA3, ADGRE3, ADGRF3, ADI1, ADM, ADSL, AFAP1, AFF1, AFG3L2, AFMID, AGBL5, AGK, AGPAT4, AGTR1, AHCTF1, AHCY,
AHDC1, AHSA1, AHSA2P, AIDA, AIMP2, AIRE, AJUBA, AKAP1, AKAP12, AKAP13, AKAP19, AKAP3, AKIP1, AKIRIN2, AKT1, AKT2, ALDH3B1, ALDH4A1, ALDH7A1, ALDH9A1, ALG1, ALG10, ALG10B, ALG11, ALG2,
ALG5, ALKBH3, ALKBH6, ALOXE3, ALPL, AMACR, AMBRA1, AMD1, AMDHD2, AMMECR1, AMOTL2, AMZ1, ANAPC10, ANAPC15, ANG, ANGEL2, ANK1, ANKFY1, ANKHD1, ANKHD1-EIF4EBP3, ANKLE2, ANKMY1, ANKMY2, ANKRD1, ANKRD10,
ANKRD13A, ANKRD18B, ANKRD23, ANKRD26, ANKRD31, ANKRD36, ANKRD36B, ANKRD36C, ANKRD39, ANKRD40, ANKRD49, ANKRD50, ANKRD54, ANKRD9, ANKS3, ANKS6, ANKUB1, ANLN, ANO10, ANO6, ANP32E, ANXA11, ANXA2, ANXA9, AP1M1,
AP2B1, AP3S2, AP5S1, APBA3, APEX1, APEX2, APH1B, APIP, APLP2, APP, APPBP2, APPL2, APTX, AQR, AREL1, ARF4, ARFGEF1, ARFGEF2, ARFIP1, ARFRP1, ARHGAP1, ARHGAP19, ARHGAP23, ARHGAP26, ARHGAP28,
ARHGAP4, ARHGAP42, ARHGEF16, ARHGEF25, ARHGEF26, ARHGEF37, ARHGEF6, ARHGEF7, ARHGEF9, ARID1B, ARID3A, ARID4A, ARID5B, ARL14EP, ARL15, ARL4A, ARL4D, ARL5A, ARL6IP6, ARMC2, ARMC5, ARMC8, ARMC9, ARMCX2, ARMCX4,
ARMH4, ARPC1A, ARPC5L, ARRDC3, ARSG, ARSI, ARSK, ARV1, ASB2, ASB3, ASB5, ASDURF, ASF1B, ASH1L, ASH2L, ASIC3, ASIC4, ASMTL, ASNSD1, ASPM, ASRGL1, ASTE1, ASTN2, ASXL1, ATAD2,
ATAD2B, ATE1, ATF2, ATF3, ATF4, ATF6, ATF7IP, ATG101, ATG3, ATL2, ATM, ATP10D, ATP11C, ATP5F1A, ATP5F1E, ATP5MC1, ATP5MF, ATP5MF-PTCD1, ATP5MG, ATP5MK, ATP5PD, ATP5PO, ATP6AP1L, ATP6V0C, ATP6V1B1,
ATP6V1H, ATP7B, ATRAID, ATRN, ATRX, ATXN2, ATXN2L, ATXN7, ATXN7L1, ATXN7L3B, AURKB, AVL9, AXL, AZIN1, B4GALNT3, B4GALT3, B4GAT1, B9D1, BACH1, BAG3, BAHCC1, BAIAP2, BAK1, BANF1, BAP18,
BAX, BAZ1A, BBC3, BBS1, BCAP29, BCAR1, BCAR3, BCAS1, BCAT1, BCKDHA, BCKDHB, BCL2L1, BCL2L10, BCL2L13, BCL6, BCLAF1, BDKRB1, BDKRB2, BDP1, BEND3, BEND6, BEND7, BEST3, BET1, BEX3,
BFAR, BFSP1, BICRAL, BIN1, BIRC3, BIRC6, BLCAP, BLM, BLTP1, BLTP2, BLZF1, BMF, BMP2K, BMPR1A, BMPR2, BMS1, BNC2, BOD1, BOLA1, BORCS7, BORCS7-ASMT, BORCS8, BPGM, BRAF, BRAP,
BRD10, BRD2, BRD4, BRI3, BRINP2, BRIP1, BRMS1, BROX, BRWD3, BSG, BTBD3, BTG1, BTG2, BTK, BTN2A2, BUB3, BUD23, BZW2, C10orf90, C11orf24, C11orf52, C11orf71, C11orf91, C11orf98, C12orf57,
C12orf60, C12orf76, C14orf119, C15orf61, C17orf75, C18orf32, C18orf54, C19orf12, C19orf38, C19orf44, C19orf47, C19orf53, C1D, C1GALT1, C1GALT1C1, C1GALT1C1L, C1orf105, C1orf167, C1orf53, C1orf74, C1QA, C1QL4, C1QTNF1, C1QTNF6, C20orf141,
C20orf96, C22orf23, C2orf42, C2orf68, C2orf69, C2orf76, C2orf92, C4orf33, C6orf47, C6orf58, C6orf89, C8orf44, C8orf76, C8orf82, C9, C9orf85, CAB39L, CABYR, CACNA1A, CACNA2D1, CACTIN, CACYBP, CALM1, CALM2, CALM3,
CALR, CALR3, CALU, CAMK2A, CAMK2B, CAMKMT, CAMSAP2, CAP1, CAPN10, CAPN3, CAPRIN2, CAPS2, CAPZA2, CARD10, CARD8, CARHSP1, CARS2, CASC3, CASP3, CASP9, CASTOR1, CAT, CATSPERD, CAV1, CAV3,
CBFA2T2, CBFA2T3, CBFB, CBLL1, CBR1, CBX3, CBX4, CBX5, CC2D2A, CCAR1, CCAR2, CCDC102B, CCDC107, CCDC121, CCDC126, CCDC136, CCDC14, CCDC144NL, CCDC15, CCDC174, CCDC181, CCDC25, CCDC6, CCDC61, CCDC77,
CCDC80, CCDC85C, CCDC88A, CCDC88B, CCDC9, CCN2, CCNA2, CCNB1IP1, CCND1, CCND2, CCND3, CCNE2, CCNF, CCNI, CCNK, CCNT1, CCNT2, CCT3, CCT6A, CCT6B, CCZ1, CCZ1B, CD163L1, CD164, CD274,
CD68, CD9, CDADC1, CDAN1, CDC23, CDC25C, CDC26, CDC37, CDC40, CDC42, CDC42EP3, CDC6, CDCA3, CDCA4, CDCA7L, CDH15, CDHR3, CDK1, CDK10, CDK11A, CDK12, CDK13, CDK15, CDK19, CDK4,
CDK5, CDK5RAP1, CDK8, CDKAL1, CDKL3, CDKL5, CDKN1A, CDKN2A, CDKN2B, CDKN2C, CDKN3, CDS2, CDV3, CEBPB, CEBPZ, CENATAC, CENPA, CENPF, CENPU, CEP112, CEP15, CEP170, CEP250, CEP350, CEP43,
CEP57L1, CEP68, CEP85, CEP95, CEPT1, CERCAM, CETN3, CFAP119, CFAP210, CFAP36, CFAP418, CFAP61, CFL1, CGRRF1, CHAC2, CHAMP1, CHCHD1, CHCHD2, CHCHD7, CHCT1, CHD2, CHD3, CHD5, CHD7, CHD8,
CHEK1, CHIT1, CHLSN, CHM, CHMP2A, CHMP4A, CHMP7, CHPF, CHRAC1, CHRNA1, CHRNB1, CHRND, CHRNG, CHST10, CHST12, CHTOP, CHURC1, CHURC1-FNTB, CIAO2A, CIB2, CIRBP, CISD3, CIT, CKM, CKS2,
CLASP1, CLASP2, CLDN12, CLHC1, CLIC4, CLIP1, CLK2, CLK3, CLN8, CLOCK, CLPB, CLPTM1L, CLU, CLYBL, CMC1, CMIP, CNDP2, CNGA4, CNIH3, CNIH4, CNKSR3, CNNM3, CNNM4, CNOT1, CNOT10,
CNOT2, CNOT4, CNOT6, CNP, CNPPD1, CNPY4, CNTD1, CNTN6, CNTNAP2, COA3, COA4, COG2, COG4, COG6, COG8, COIL, COL16A1, COL1A1, COL1A2, COL25A1, COL3A1, COL5A2, COL6A1, COL6A3, COLEC11,
COMMD1, COMMD2, COMMD3, COMMD3-BMI1, COMMD5, COMMD6, COMMD8, COMMD9, COP1, COPE, COPG2, COPS4, COPS5, COPS7B, COPZ1, COQ10B, COQ4, CORO1C, CORO7, CORO7-PAM16, COX10, COX11, COX15, COX16, COX19,
COX20, COX5B, COX6B1, COX7C, COXFA4, CPAP, CPEB4, CPNE1, CPS1, CPSF2, CPSF6, CPT1C, CPT2, CPXM1, CRCP, CREB3L4, CREBRF, CREBZF, CREM, CRKL, CRLF1, CRLS1, CROT, CRPPA, CRYZ,
CSDE1, CSKMT, CSNK1A1, CSNK1D, CSNK1E, CSNK1G2, CSNK1G3, CSNK2A1, CSNK2B, CSPP1, CSRNP2, CST3, CSTF2T, CTBS, CTC1, CTCF, CTDSP2, CTH, CTIF, CTNNB1, CTNND1, CTSB, CTSC, CTXN1, CUEDC1,
CUL3, CUTC, CUX1, CWC15, CWC25, CWC27, CWF19L2, CXXC5, CYB561D1, CYB5A, CYCS, CYP20A1, CYP24A1, CYP2E1, CYP2W1, CYSRT1, CYSTM1, CYTH1, DAB2, DAD1, DALRD3, DAP3, DARS1, DAZAP1, DBI,
DBNL, DBR1, DBT, DCAF15, DCAF16, DCAF5, DCAKD, DCBLD2, DCLRE1C, DCN, DCP2, DCPH1, DCTN4, DCXR, DDB2, DDIT3, DDIT4, DDR2, DDRGK1, DDX10, DDX11, DDX18, DDX19A, DDX23, DDX25,
DDX3X, DDX49, DDX5, DDX50, DDX52, DDX59, DEGS1, DENND10, DENND1A, DENND2B, DENND4B, DEPDC5, DEPP1, DERA, DERL2, DES, DESI2, DET1, DGAT1, DGCR6L, DGCR8, DGKB, DGUOK, DHFR, DHFR2,
DHPS, DHRS11, DHRS2, DHX29, DHX35, DHX38, DHX40, DHX9, DIABLO, DIAPH1, DIAPH3, DIO2, DIP2A, DIS3L2, DKK1, DLD, DLEU1, DLG1, DLG2, DLG4, DLST, DMAC2, DMAC2L, DMAP1, DMGDH,
DMPK, DMRTC2, DNA2, DNAAF10, DNAAF11, DNAAF19, DNAAF5, DNAH14, DNAI7, DNAJA1, DNAJA2, DNAJA3, DNAJB1, DNAJB11, DNAJB14, DNAJB4, DNAJC1, DNAJC14, DNAJC16, DNAJC18, DNAJC2, DNAJC24, DNAJC30, DNAJC7, DNAJC8,
DNASE1, DNM1L, DNTTIP1, DNTTIP2, DOCK9, DOHH, DOK6, DOK7, DONSON, DPH3, DPM1, DPP9, DPY19L3, DPY19L4, DPY30, DPYSL2, DRAM2, DRC8, DRC9, DRG1, DRG2, DRP2, DSCR4, DSCR8, DSE,
DST, DSTN, DSTYK, DTD2, DTWD1, DUS4L, DUSP1, DUSP11, DUSP13B, DUSP19, DUSP6, DVL2, DYNC1I2, DYNC1LI1, DYNC2LI1, DYNLL1, DYNLRB1, DYNLT2B, DYRK1B, DYRK3, DYSF, E2F3, E2F5, E2F7, E4F1,
EAPP, EBAG9, EBF1, EBF4, ECE1, ECH1, ECM1, EDC3, EDC4, EDEM1, EDEM2, EED, EEF1A1, EEF1AKMT3, EEF1G, EEF2, EEF2KMT, EEPD1, EFCAB11, EFCAB6, EFCAB7, EFHC1, EFNA5, EFS, EFTUD2,
EGFR, EHBP1, EHBP1L1, EIF1AD, EIF2A, EIF2AK3, EIF2B1, EIF2B4, EIF2D, EIF2S3, EIF3A, EIF3B, EIF3F, EIF3H, EIF3J, EIF3L, EIF3M, EIF4A1, EIF4A2, EIF4A3, EIF4EBP1, EIF5B, ELAC2, ELAVL2, ELK4,
ELMO2, ELMOD2, ELMOD3, ELOVL1, ELOVL5, ELP4, EMC1, EMC2, EMC6, EME1, EME2, EML1, EMSY, EMX1, ENAH, ENDOG, ENDOV, ENO1, ENOX2, ENPP2, ENPP3, ENSA, ENY2, EOLA1, EOLA2,
EPB41L2, EPC1, EPHA5, EPHB3, EPM2A, EPM2AIP1, EPOR, EPS15L1, ERAL1, ERBB3, ERC2, ERCC4, ERGIC2, ERGIC3, ERN1, ERP29, ERRFI1, ERV3-1, ESAM, ESD, ESYT1, ESYT2, ETFRF1, ETHE1, ETS2,
ETV1, ETV4, EVI5, EXD2, EXO5, EXOC3L4, EXOC4, EXOC8, EXOSC2, EXOSC3, EXOSC6, EXOSC7, EXOSC9, EYA1, EYA2, EZR, F2RL2, FADS2, FAF1, FAM107B, FAM110A, FAM111B, FAM117A, FAM135A, FAM13A,
FAM13B, FAM161A, FAM162A, FAM177A1, FAM178B, FAM187A, FAM193B, FAM199X, FAM216A, FAM217B, FAM219B, FAM222A, FAM222B, FAM227B, FAM228B, FAM229B, FAM3A, FAM3C, FAM43A, FAM53C, FAM8A1, FANCL, FANCM, FARP2, FARSA,
FASTK, FASTKD1, FASTKD4, FBL, FBLN7, FBN1, FBN2, FBXL12, FBXL18, FBXL4, FBXO11, FBXO24, FBXO28, FBXO31, FBXO38, FBXO5, FBXW11, FBXW2, FBXW9, FCAMR, FCF1, FCHO2, FDX2, FDXR, FEM1A,
FEN1, FER, FGF9, FGFR4, FGL2, FH, FHIP1B, FHL2, FILIP1, FILIP1L, FIS1, FIZ1, FKBP1A, FKBP2, FKBP3, FKBP7, FKTN, FLCN, FLNA, FLNC, FLRT3, FMC1, FMN1, FMR1, FN1,
FNBP4, FOS, FOXD1, FOXJ3, FOXN2, FOXO3, FRMD4A, FSBP, FSCN1, FSTL1, FSTL3, FTL, FUS, FUZ, FXR1, FYN, FYRD1, FZD1, FZD8, FZR1, G3BP1, G6PC3, GABARAP, GADD45A, GADD45B,
GADD45G, GAL3ST4, GALC, GALM, GAN, GAPDH, GARRE1, GAS1, GAS7, GATAD2A, GATAD2B, GATM, GDAP1, GDF15, GDF5, GDI2, GDNF, GEMIN2, GEMIN6, GET1, GET3, GET4, GFM1, GFM2, GGA3,
GGCT, GGCX, GGH, GGN, GGNBP2, GIGYF2, GINS1, GINS3, GINS4, GK5, GLCCI1, GLCE, GLG1, GLMN, GLRX2, GLS, GLUL, GMPPA, GNA12, GNAI3, GNB3, GNB4, GNE, GNG10, GNL3,
GNPNAT1, GOLGA2, GOLGA3, GOLGA4, GOLIM4, GOLPH3L, GOPC, GOSR1, GOSR2, GPAA1, GPAM, GPANK1, GPAT4, GPATCH2, GPATCH3, GPBP1L1, GPC1, GPC2, GPHRA, GPHRB, GPN1, GPN2, GPN3, GPR107, GPR153,
GPR155, GPR176, GPR180, GPS2, GPX4, GRAMD1A, GRB2, GRK6, GRPEL1, GRWD1, GSG1, GSK3A, GSPT2, GSS, GSTA3, GSTA4, GSTCD, GSTK1, GSTM4, GSTO2, GSTP1, GTF2A1, GTF2B, GTF2H1, GTF2H3,
GTF2H4, GTF2H5, GTF3A, GTF3C2, GTF3C3, GTF3C5, GTPBP10, GTPBP3, GUCD1, GUF1, GULP1, GUSB, GYG1, GZF1, H1-10, H1-2, H1-3, H1-4, H1-5, H2AC11, H2AC12, H2AC18, H2AC20, H2AC4, H2AC6,
H2AC7, H2AX, H2AZ1, H2BC11, H2BC12, H2BC17, H2BC18, H2BC21, H2BC4, H2BC5, H3-3A, H3C1, H4C1, HAGH, HAP1, HAPSTR1, HARS1, HARS2, HAUS1, HBS1L, HDAC4, HDAC5, HDAC6, HDAC7, HDAC9,
HDDC2, HDGF, HEATR3, HEATR5A, HEBP1, HECTD1, HECTD3, HEMK1, HERC4, HERPUD1, HES1, HES6, HEXIM1, HEXIM2, HEY1, HGH1, HHAT, HIF1A, HIKESHI, HILPDA, HJURP, HJV, HM13, HMBOX1, HMCES,
HMGB1, HMGB2, HMGCL, HMGCS1, HMGN2, HMGN4, HMGN5, HMGXB4, HMMR, HMOX2, HNRNPA1, HNRNPA2B1, HNRNPA3, HNRNPAB, HNRNPC, HNRNPD, HNRNPF, HNRNPH1, HNRNPH3, HNRNPR, HNRNPU, HOXA4, HOXC11, HPS5, HRAS,
HRCT1, HS2ST1, HS3ST3B1, HS6ST2, HSD11B1L, HSD17B10, HSD17B11, HSD17B12, HSD17B4, HSD17B7, HSDL2, HSF2, HSP90AA1, HSP90AB1, HSP90B1, HSPA1A, HSPA1B, HSPA5, HSPA6, HSPA8, HSPA9, HSPB1, HSPB3, HSPBAP1, HSPBP1,
HSPD1, HSPE1, HSPE1-MOB4, HTR1D, HUS1, HUWE1, HYCC1, HYCC2, HYPK, IARS1, IBA57, ICAM4, ID1, ID2, ID3, ID4, IDH1, IDH2, IDNK, IDS, IER3, IER3IP1, IER5, IER5L, IFIT1,
IFIT2, IFITM2, IFRD1, IFT20, IFT22, IFT38, IFT52, IFT54, IFT56, IFT70A, IGF2, IGF2R, IGFBP3, IGFBP5, IGHMBP2, IGHV3-72, IGLV11-55, IGLV5-45, IGLV6-57, IGLV7-46, IK, IKBKB, IL15, IL21R, IL23A,
IL34, ILF2, ILF3, ILK, IMMP1L, IMMP2L, IMMT, IMP4, IMPA1, IMPDH2, ING1, INHA, INO80D, INPP1, INPP4A, INPP5K, INTS1, INTS10, INTS12, INTS2, INTS3, INTS5, INTS6, INTS9, IP6K2,
IPO4, IPO7, IQCC, IQGAP2, IRF2BP1, IRF7, IRGQ, ISCA2, ISCU, ISG20, ISL1, ISL2, ISLR2, ITFG2, ITGA3, ITGB2, ITGB3BP, ITGB8, ITPR3, IVNS1ABP, JAG1, JMJD1C, JMJD4, JMY, JOSD2,
JPT1, JRK, JSRP1, JTB, JUNB, KANSL1L, KANSL3, KAT2A, KAT6A, KAT6B, KAT7, KATNAL2, KBTBD6, KCNB1, KCNE4, KCNQ2, KCTD10, KCTD2, KCTD3, KCTD7, KDM1A, KDM2A, KDM4A, KDM4B, KDM4C,
KDM4D, KDM5B, KDSR, KGD4, KHDRBS2, KHK, KIAA1191, KIAA1586, KIAA1958, KIF11, KIF16B, KIF18A, KIF18B, KIF1A, KIF1B, KIF20B, KIF27, KIF5B, KIFAP3, KIFC3, KLF5, KLHDC2, KLHL13, KLHL20, KLHL21,
KLHL22, KLHL23, KLHL28, KLHL41, KLHL7, KLHL8, KLHL9, KMT2C, KMT5B, KNL1, KNTC1, KPNA2, KPNA3, KPNA5, KRABD2, KRABD5, KRCC1, KREMEN2, KRR1, KRT20, KRT7, KRT80, KRTAP1-1, KRTAP1-3, KRTAP2-3,
KRTAP2-4, KRTAP4-7, KRTAP4-9, KSR1, KTI12, KYAT1, KYAT3, L2HGDH, L3MBTL2, LACTB, LAMA2, LAMA5, LAMB1, LAMP2, LAMTOR5, LANCL1, LANCL2, LAPTM4A, LARP7, LARS1, LAS1L, LASP1, LATS1, LBH, LBR,
LBX2, LCA5L, LCN15, LCOR, LDHA, LDLRAD3, LENG8, LETMD1, LGALS1, LGI4, LGMN, LGR4, LIFR, LIG4, LIMA1, LIMD1, LIMK1, LIMK2, LIN7C, LIN9, LIPA, LITAF, LIX1L, LMAN2, LMAN2L,
LMBR1, LMBRD2, LMCD1, LMO7, LMTK2, LONP1, LONRF3, LOXL1, LOXL2, LPCAT4, LRBA, LRCH3, LRCH4, LRIG3, LRP1, LRP3, LRP6, LRPAP1, LRRC17, LRRC28, LRRC30, LRRC37A3, LRRC41, LRRC46, LRRC71,
LRRC74B, LRRC8B, LRRC9, LRRN3, LRRN4, LRRTM4, LRTOMT, LSAMP, LSG1, LSM4, LSM5, LSM8, LSP1, LTA4H, LTB4R, LTBP1, LTBP4, LTF, LTV1, LUC7L, LUC7L2, LUC7L3, LY6K, LYPD5, LYPD6B,
LYPLA1, LYPLAL1, LYRM7, LYSMD4, LYST, LZTS2, M1AP, MACIR, MAD1L1, MAEA, MAFA, MAFB, MAFF, MAGEF1, MAGEH1, MAGEL2, MAGOHB, MAIP1, MAK16, MAMSTR, MAN2A2, MANEA, MAP1LC3B, MAP2K1, MAP2K2,
MAP2K7, MAP3K3, MAP3K7, MAP3K7CL, MAP4K2, MAP4K5, MAPK7, MAPK8IP3, MARCHF7, MARS2, MARVELD3, MAST2, MAST4, MASTL, MAT2A, MAT2B, MATCAP2, MATR3, MBD2, MBD3, MBD3L1, MBD5, MBD6, MBOAT2, MBTPS2,
MC2R, MC4R, MCC, MCF2L, MCL1, MCM10, MCM3, MCM4, MCOLN1, MCRIP2, MCUR1, MDC1, MDH2, MDM2, MDS2, MEAF6, MEAK7, MECR, MED10, MED11, MED12, MED13, MED16, MED21, MED22,
MED23, MED29, MEF2B, MEIS1, MEIS2, MEMO1, MEOX1, MEPCE, MERTK, MESD, METAP1, METAP1D, METAP2, METTL1, METTL13, METTL15, METTL17, METTL22, METTL26, METTL2B, METTL9, MEX3C, MFAP1, MFAP4, MFN1,
MFSD11, MGAT1, MGAT2, MGME1, MGRN1, MIA3, MIB1, MICOS13, MICU2, MID1IP1, MIDN, MIIP, MINDY3, MIPOL1, MIS12, MIS18A, MITD1, MIX23, MKKS, MKLN1, MKRN1, MLEC, MLF2, MLH1, MLLT10,
MLLT6, MLPH, MLST8, MMADHC, MMP19, MMP23B, MMRN2, MNAT1, MNMIP1, MNS1, MNT, MOB1A, MOB1B, MOCS2, MOCS3, MOGAT2, MOGS, MON1A, MON1B, MON2, MORF4L2, MORN5, MOSMO, MOSPD3, MPDU1,
MPHOSPH6, MPHOSPH9, MPI, MPIG6B, MPLKIP, MPND, MPP7, MPV17L2, MRE11, MRGPRF, MRM2, MROH6, MRPL1, MRPL10, MRPL13, MRPL18, MRPL21, MRPL22, MRPL27, MRPL3, MRPL30, MRPL32, MRPL34, MRPL35, MRPL36,
MRPL39, MRPL4, MRPL42, MRPL44, MRPL47, MRPL51, MRPL52, MRPL53, MRPL54, MRPL55, MRPL57, MRPL9, MRPS10, MRPS18B, MRPS21, MRPS24, MRPS26, MRPS28, MRPS30, MRPS31, MRPS33, MRPS34, MRPS5, MRPS6, MRPS7,
MRS2, MRTFA, MRTO4, MSANTD4, MSC, MSH2, MSH3, MSH4, MSL2, MSLNL, MSS51, MSTO1, MT1X, MT2A, MTA1, MTBP, MTCH2, MTCL1, MTCL3, MTERF3, MTF2, MTG1, MTG2, MTHFD1L, MTHFD2,
MTHFD2L, MTIF2, MTIF3, MTMR3, MTMR7, MTMR9, MTREX, MTRFR, MTTP, MTUS1, MUSK, MVP, MYADM, MYBL1, MYBPC2, MYC, MYD88, MYF5, MYH3, MYH9, MYL11, MYL4, MYL6, MYLIP, MYLK3,
MYMX, MYNN, MYO1B, MYO1D, MYO1F, MYOF, MYOG, MYOM1, MYOM2, MYPOP, N4BP1, N4BP2, N4BP2L2, NAA15, NABP1, NAGA, NAGK, NAGLU, NANP, NAPB, NAPG, NARS2, NASP, NAT1, NAV2
